Organism: Homo sapiens
Source: Human Phenotype Ontology gene annotations

Genes with this phenotype in their diseases (8):
- IRAK1 (interleukin 1 receptor associated kinase 1): Pediatric systemic lupus erythematosus (ORPHA:93552, occasional)
- ADA2 (adenosine deaminase 2): deficiency of adenosine deaminase 2 (OMIM:615688, 5/14)
- STAT4 (signal transducer and activator of transcription 4): Pediatric systemic lupus erythematosus (ORPHA:93552, occasional)
- SPP1 (secreted phosphoprotein 1): Pediatric systemic lupus erythematosus (ORPHA:93552, occasional)
- TNFAIP3 (TNF alpha induced protein 3): autoinflammatory syndrome, familial, Behcet-like 1 (OMIM:616744, 3/11)
- LYN (LYN proto-oncogene, Src family tyrosine kinase): autoinflammatory disease, systemic, with vasculitis (OMIM:620376, 1/1)
- SAT1 (spermidine/spermine N1-acetyltransferase 1): Pediatric systemic lupus erythematosus (ORPHA:93552, occasional)
- TRAF3 (TNF receptor associated factor 3): immunodeficiency 132B (OMIM:621096, 1/9)

Phenotype: Lupus anticoagulant
Presence of lupus anticoagulant (LA) autoantibodies. LA represent a heterogeneous group of autoantibodies, IgG, IgM, or a mixture of both classes, that interfere with standard phospholipid-based coagulant tests (this is only an in vitro phenomenon, LA do not cause reduction of coagulation in vivo). The antibodies are directed against plasma proteins which also bind to phospholipid surfaces.
Identifier: HP:0025343
Parent terms: is a Autoimmune antibody positivity
